Organism: Aspergillus nidulans FGSC A4
Source: Gene Ontology annotations
Aspect: biological process
Evidence codes: IBA biological aspect of ancestor

Genes annotated directly (2):
- ANIA_01418 (putative glucosamine-6-phosphate deaminase): involved in, IBA
- ANIA_09012 (dihydrodipicolinate synthase family protein): involved in, IBA

GO term: N-acetylneuraminate catabolic process
The chemical reactions and pathways resulting in the breakdown of N-acetylneuraminate, the anion of 5-(acetylamino)-3,5-dideoxy-D-glycero-D-galacto-non-3-ulosonic acid.
Identifier: GO:0019262
Synonyms: N-acetylneuraminate breakdown; N-acetylneuraminate catabolism; N-acetylneuraminate degradation
Parent terms: is a N-acetylneuraminate metabolic process; is a amino sugar catabolic process; is a carboxylic acid catabolic process
